Disease: Malignant tumor of eye
Species: Homo sapiens
Database: DisGeNET, all sources
UMLS: C0496836
Class: Neoplastic Process

Score below 0.1, mostly text-mined (11):
FASN, RB1, CCR4, EPCAM, MYCN, PRSS1, RANBP2, TRP-AGG2-5, TRPC1, TYRP1, BAP1
